endosome to plasma membrane transport vesicle
Gallus gallus, Gene Ontology annotations

A transport vesicle that mediates transport from the endosome to the plasma membrane, and fuses with the plasma membrane to deliver lipids and membrane proteins to the plasma membrane and to release various cargo molecules, such as proteins or hormones, by exocytosis.

Identifier: GO:0070381
Synonyms: endosome to plasma membrane constitutive secretory pathway transport vesicle; endosome-plasma membrane transport vesicle
Parent terms: is a exocytic vesicle
Aspect: cellular component
Evidence codes: IEA electronic annotation

Genes annotated directly (1):
- PICALM (phosphatidylinositol binding clathrin assembly protein): located in, IEA
